Organism: Danio rerio
Source: ZFIN single-gene phenotypes, by affected structure or process
Aspect: zebrafish anatomy

Genes whose perturbation gives this phenotype (1):
- mdkb (midkine b): (decreased size) AB + MO1-mdkb + MO2-mdkb ZDB-PUB-071210-34

Phenotype: proneural cluster
Cluster of cells in the neural plate that have the potential to become neuroblast.
Identifier: ZFA:0000068
Synonyms: proneural clusters
Parent terms: is a anatomical entity; is a embryonic structure; part of neural plate
